Phenotype: Leukodystrophy
Organism: Homo sapiens
Source: Human Phenotype Ontology gene annotations
Leukodystrophy refers to deterioration of white matter of the brain resulting from degeneration of myelin sheaths in the CNS. Their basic defect is directly related to the synthesis and maintenance of myelin membranes. Symmetric white matter involvement at MRI is a typical finding in patients with leukodystrophies.
Identifier: HP:0002415
Synonyms: Degeneration of white matter of brain
Parent terms: is a Abnormal CNS myelination
Child terms with annotated genes: Sudanophilic leukodystrophy (3); Dysmyelinating leukodystrophy (3); Cavitating leukodystrophy (2)

Genes with this phenotype in their diseases (101):
- NDUFAF8 (NADH:ubiquinone oxidoreductase complex assembly factor 8): Isolated complex I deficiency (ORPHA:2609, very frequent)
- HSPD1 (heat shock protein family D (Hsp60) member 1): leukodystrophy, hypomyelinating, 4 (OMIM:612233, 8/8)
- KARS1 (lysyl-tRNA synthetase 1): DEAFNESS, CONGENITAL, AND ADULT-ONSET PROGRESSIVE LEUKOENCEPHALOPATHY (OMIM:619196, 1/1)
- SLC35B2 (solute carrier family 35 member B2): leukodystrophy, hypomyelinating, 26, with chondrodysplasia (OMIM:620269, 1/2)
- FBXL4 (F-box and leucine rich repeat protein 4): mitochondrial DNA depletion syndrome 13 (OMIM:615471, 6/6)
- BOLA3 (bolA family member 3): multiple mitochondrial dysfunctions syndrome 2 (OMIM:614299)
- NDUFS4 (NADH:ubiquinone oxidoreductase subunit S4): Isolated complex I deficiency (ORPHA:2609, very frequent); mitochondrial complex I deficiency, nuclear type 1 (OMIM:252010)
- PC (pyruvate carboxylase): pyruvate carboxylase deficiency disease (OMIM:266150)
- POLR1A (RNA polymerase I subunit A): leukodystrophy, hypomyelinating, 27 (OMIM:620675, 4/4)
- TIMMDC1 (translocase of inner mitochondrial membrane domain containing 1): Isolated complex I deficiency (ORPHA:2609, very frequent)
- LIAS (lipoic acid synthetase): lipoic acid synthetase deficiency (OMIM:614462, occasional)
- POLR3B (RNA polymerase III subunit B): leukodystrophy, hypomyelinating, 8, with or without oligodontia and/or hypogonadotropic hypogonadism (OMIM:614381, 5/5); leukodystrophy, hypomyelinating, 7, with or without oligodontia and/or hypogonadotropic hypogonadism (OMIM:607694)
- NDUFB3 (NADH:ubiquinone oxidoreductase subunit B3): Isolated complex I deficiency (ORPHA:2609, very frequent)
- NDUFB10 (NADH:ubiquinone oxidoreductase subunit B10): Isolated complex I deficiency (ORPHA:2609, very frequent)
- COX6B1 (cytochrome c oxidase subunit 6B1): mitochondrial complex IV deficiency, nuclear type 7 (OMIM:619051, 2/2)
- EDNRB (endothelin receptor type B): Waardenburg syndrome type 4A (OMIM:277580)
- PEX10 (peroxisomal biogenesis factor 10): peroxisome biogenesis disorder 6B (OMIM:614871, 1/1)
- MT-ND2 (mitochondrially encoded NADH dehydrogenase 2): Isolated complex I deficiency (ORPHA:2609, very frequent)
- SDHB (succinate dehydrogenase complex iron sulfur subunit B): mitochondrial complex 2 deficiency, nuclear type 4 (OMIM:619224, 1/1)
- POLR1C (RNA polymerase I and III subunit C): leukodystrophy, hypomyelinating, 11 (OMIM:616494)
- NDUFAF3 (NADH:ubiquinone oxidoreductase complex assembly factor 3): Isolated complex I deficiency (ORPHA:2609, very frequent)
- PI4KA (phosphatidylinositol 4-kinase alpha): Gastrointestinal Defects and Immunodeficiency Syndrome 2 (OMIM:619708)
- TMEM126B (transmembrane protein 126B): Isolated complex I deficiency (ORPHA:2609, very frequent)
- RNASEH2A (ribonuclease H2 subunit A): Aicardi-Goutieres syndrome 4 (OMIM:610333); Aicardi-Goutières syndrome (ORPHA:51, frequent)
- IARS2 (isoleucyl-tRNA synthetase 2, mitochondrial): Leigh syndrome (ORPHA:506, frequent)
- GJC2 (gap junction protein gamma 2): leukodystrophy, hypomyelinating, 2 (OMIM:608804)
- C1R (complement C1r): Periodontal Ehlers-Danlos syndrome (ORPHA:75392, occasional)
- IFIH1 (interferon induced with helicase C domain 1): Aicardi-Goutières syndrome (ORPHA:51, frequent)
- HIKESHI (heat shock protein nuclear import factor hikeshi): leukodystrophy, hypomyelinating, 13 (OMIM:616881, 6/6)
- SPTBN1 (spectrin beta, non-erythrocytic 1): developmental delay, impaired speech, and behavioral abnormalities (OMIM:619475, 1/29)
- RNASEH2C (ribonuclease H2 subunit C): Aicardi-Goutières syndrome (ORPHA:51, frequent)
- C1S (complement C1s): Periodontal Ehlers-Danlos syndrome (ORPHA:75392, occasional)
- NUBPL (NUBP iron-sulfur cluster assembly factor, mitochondrial): Isolated complex I deficiency (ORPHA:2609, very frequent); mitochondrial complex I deficiency, nuclear type 21 (OMIM:618242, 1/1)
- GLRX5 (glutaredoxin 5): Childhood-onset spasticity with hyperglycinemia (ORPHA:401866, frequent); spasticity-ataxia-gait anomalies syndrome (OMIM:616859)
- NDUFA1 (NADH:ubiquinone oxidoreductase subunit A1): Isolated complex I deficiency (ORPHA:2609, very frequent)
- NDUFA9 (NADH:ubiquinone oxidoreductase subunit A9): Isolated complex I deficiency (ORPHA:2609, very frequent)
- NDUFS7 (NADH:ubiquinone oxidoreductase core subunit S7): Isolated complex I deficiency (ORPHA:2609, very frequent)
- TAOK1 (TAO kinase 1): developmental delay with or without intellectual impairment or behavioral abnormalities (OMIM:619575, 1/8)
- NKX6-2 (NK6 homeobox 2): NKX6-2-related autosomal recessive hypomyelinating leukodystrophy (ORPHA:527497, frequent); spastic ataxia 8, autosomal recessive, with hypomyelinating leukodystrophy (OMIM:617560, 3/5)
- LSM7 (LSM7 homolog, U6 small nuclear RNA and mRNA degradation associated): leukodystrophy and cerebellar atrophy (OMIM:621191, 1/1)
- TREX1 (three prime repair exonuclease 1): Aicardi-Goutières syndrome (ORPHA:51, frequent)
- ACOX1 (acyl-CoA oxidase 1): peroxisomal acyl-CoA oxidase deficiency (OMIM:264470)
- SLC16A2 (solute carrier family 16 member 2): Allan-Herndon-Dudley syndrome (OMIM:300523)
- ISCA1 (iron-sulfur cluster assembly 1): multiple mitochondrial dysfunctions syndrome 5 (OMIM:617613, 2/2); Multiple mitochondrial dysfunctions syndrome type 5 (ORPHA:569274, frequent)
- TMEM63A (transmembrane protein 63A): leukodystrophy, hypomyelinating, 19, transient infantile (OMIM:618688)
- FBP2 (fructose-bisphosphatase 2): leukodystrophy, childhood-onset, remitting (OMIM:619864, 2/3)
- RARS1 (arginyl-tRNA synthetase 1): leukodystrophy, hypomyelinating, 9 (OMIM:616140)
- NDUFS1 (NADH:ubiquinone oxidoreductase core subunit S1): Isolated complex I deficiency (ORPHA:2609, very frequent); mitochondrial complex I deficiency, nuclear type 5 (OMIM:618226, 1/3)
- POLR3A (RNA polymerase III subunit A): Tremor-ataxia-central hypomyelination syndrome (ORPHA:447896, frequent); Wiedemann-Rautenstrauch syndrome (ORPHA:3455, frequent); leukodystrophy, hypomyelinating, 7, with or without oligodontia and/or hypogonadotropic hypogonadism (OMIM:607694)
- NDUFAF4 (NADH:ubiquinone oxidoreductase complex assembly factor 4): Isolated complex I deficiency (ORPHA:2609, very frequent)
- AIMP1 (aminoacyl tRNA synthetase complex interacting multifunctional protein 1): leukodystrophy, hypomyelinating, 3 (OMIM:260600)
- NDUFA6 (NADH:ubiquinone oxidoreductase subunit A6): Isolated complex I deficiency (ORPHA:2609, very frequent)
- ATP11A (ATPase phospholipid transporting 11A): leukodystrophy, hypomyelinating, 24 (OMIM:619851, 1/1)
- FOXRED1 (FAD dependent oxidoreductase domain containing 1): Isolated complex I deficiency (ORPHA:2609, very frequent)
- EXOSC5 (exosome component 5): cerebellar ataxia, brain abnormalities, and cardiac conduction defects (OMIM:619576, 3/3)
- NOTCH3 (notch receptor 3): autosomal recessive cerebral arteriopathy with subcortical infarcts and leukoencephalopathy 1 (OMIM:621295, 2/2)
- NDUFAF2 (NADH:ubiquinone oxidoreductase complex assembly factor 2): Isolated complex I deficiency (ORPHA:2609, very frequent)
- LSM11 (LSM11, U7 small nuclear RNA associated): Aicardi-Goutières syndrome (ORPHA:51, frequent)
- EPRS1 (glutamyl-prolyl-tRNA synthetase 1): leukodystrophy, hypomyelinating, 15 (OMIM:617951, 4/4)
- NDUFA11 (NADH:ubiquinone oxidoreductase subunit A11): Isolated complex I deficiency (ORPHA:2609, very frequent)
- TMEM106B (transmembrane protein 106B): leukodystrophy, hypomyelinating, 16 (OMIM:617964)
- GTPBP3 (GTP binding protein 3, mitochondrial): Combined oxidative phosphorylation defect type 23 (ORPHA:444013, occasional)
- PNPT1 (polyribonucleotide nucleotidyltransferase 1): combined oxidative phosphorylation defect type 13 (OMIM:614932)
- PYCR2 (pyrroline-5-carboxylate reductase 2): leukodystrophy, hypomyelinating, 10 (OMIM:616420)
- NDUFAF1 (NADH:ubiquinone oxidoreductase complex assembly factor 1): Isolated complex I deficiency (ORPHA:2609, very frequent)
- SP110 (SP110 nuclear body protein): Hepatic veno-occlusive disease-immunodeficiency syndrome (ORPHA:79124, occasional)
- DAG1 (dystroglycan 1): Muscle-eye-brain disease with bilateral multicystic leucodystrophy (ORPHA:370997, frequent); muscular dystrophy-dystroglycanopathy (congenital with brain and eye anomalies), type A9 (OMIM:616538)
- ERCC6 (ERCC excision repair 6, chromatin remodeling factor): De Sanctis-Cacchione syndrome (OMIM:278800, 2/2)
- NDUFB9 (NADH:ubiquinone oxidoreductase subunit B9): Isolated complex I deficiency (ORPHA:2609, very frequent)
- SAMHD1 (SAM and HD domain containing deoxynucleoside triphosphate triphosphohydrolase 1): Aicardi-Goutieres syndrome 5 (OMIM:612952, 17/18); Aicardi-Goutières syndrome (ORPHA:51, frequent)
- CTC1 (CST telomere replication complex component 1): cerebroretinal microangiopathy with calcifications and cysts 1 (OMIM:612199)
- TUFM (Tu translation elongation factor, mitochondrial): combined oxidative phosphorylation defect type 4 (OMIM:610678)
- MT-ND1 (mitochondrially encoded NADH dehydrogenase 1): Isolated complex I deficiency (ORPHA:2609, very frequent)
- AIMP2 (aminoacyl tRNA synthetase complex interacting multifunctional protein 2): leukodystrophy, hypomyelinating, 17 (OMIM:618006)
- MT-ND3 (mitochondrially encoded NADH dehydrogenase 3): Isolated complex I deficiency (ORPHA:2609, very frequent)
- PSAP (prosaposin): Metachromatic leukodystrophy, late infantile form (ORPHA:309256, frequent); Metachromatic leukodystrophy, adult form (ORPHA:309271, frequent); Metachromatic leukodystrophy, juvenile form (ORPHA:309263, frequent)
- NDUFS2 (NADH:ubiquinone oxidoreductase core subunit S2): Isolated complex I deficiency (ORPHA:2609, very frequent)
- RNU7-1 (RNA, U7 small nuclear 1): Aicardi-Goutières syndrome (ORPHA:51, frequent)
- HYCC1 (hyccin PI4KA lipid kinase complex subunit 1): leukodystrophy, hypomyelinating, 5 (OMIM:610532)
- NDUFS6 (NADH:ubiquinone oxidoreductase subunit S6): Isolated complex I deficiency (ORPHA:2609, very frequent)
- ISCA2 (iron-sulfur cluster assembly 2): multiple mitochondrial dysfunctions syndrome 4 (OMIM:616370); Multiple mitochondrial dysfunctions syndrome type 4 (ORPHA:457406, frequent)
- ADAR (adenosine deaminase RNA specific): Aicardi-Goutieres syndrome 6 (OMIM:615010, 11/14); Aicardi-Goutières syndrome (ORPHA:51, frequent)
- REPS1 (RALBP1 associated Eps domain containing 1): neurodegeneration with brain iron accumulation 7 (OMIM:617916, 1/2)
- NDUFS3 (NADH:ubiquinone oxidoreductase core subunit S3): Isolated complex I deficiency (ORPHA:2609, very frequent)
- NDUFV2 (NADH:ubiquinone oxidoreductase core subunit V2): Isolated complex I deficiency (ORPHA:2609, very frequent)
- NADK2 (NAD kinase 2, mitochondrial): Progressive encephalopathy with leukodystrophy due to DECR deficiency (ORPHA:431361, frequent); progressive encephalopathy with leukodystrophy due to DECR deficiency (OMIM:616034, 1/1)
- PLEKHG2 (pleckstrin homology and RhoGEF domain containing G2): leukodystrophy and acquired microcephaly with or without dystonia; (OMIM:616763)
- ACER3 (alkaline ceramidase 3): alkaline ceramidase 3 deficiency (OMIM:617762, 2/2)
- ALG8 (ALG8 alpha-1,3-glucosyltransferase): ALG8-CDG (ORPHA:79325, occasional)
- SNORD118 (small nucleolar RNA, C/D box 118): leukoencephalopathy with calcifications and cysts (OMIM:614561)
- RNASEH2B (ribonuclease H2 subunit B): Aicardi-Goutières syndrome (ORPHA:51, frequent)
- NDUFS8 (NADH:ubiquinone oxidoreductase core subunit S8): Isolated complex I deficiency (ORPHA:2609, very frequent)
- ARSA (arylsulfatase A): Metachromatic leukodystrophy, late infantile form (ORPHA:309256, frequent); Metachromatic leukodystrophy, adult form (ORPHA:309271, frequent); Metachromatic leukodystrophy, juvenile form (ORPHA:309263, frequent)
- NDUFAF5 (NADH:ubiquinone oxidoreductase complex assembly factor 5): Isolated complex I deficiency (ORPHA:2609, very frequent)
- PEX1 (peroxisomal biogenesis factor 1): peroxisome biogenesis disorder 1B (OMIM:601539)
- NDUFB11 (NADH:ubiquinone oxidoreductase subunit B11): Isolated complex I deficiency (ORPHA:2609, very frequent)
- NDUFV1 (NADH:ubiquinone oxidoreductase core subunit V1): Isolated complex I deficiency (ORPHA:2609, very frequent); mitochondrial complex I deficiency, nuclear type 4 (OMIM:618225, 1/2)
- IBA57 (iron-sulfur cluster assembly factor IBA57): multiple mitochondrial dysfunctions syndrome 3 (OMIM:615330); Multiple mitochondrial dysfunctions syndrome type 3 (ORPHA:363424, frequent)
- TUBB4A (tubulin beta 4A class IVa): leukodystrophy, hypomyelinating, 6 (OMIM:612438, 11/11)
- ABAT (4-aminobutyrate aminotransferase): GABA aminotransaminase deficiency (OMIM:613163, 1/2)
- PEX16 (peroxisomal biogenesis factor 16): peroxisome biogenesis disorder 8B (OMIM:614877)

Genes in whose patients this phenotype was looked for and not seen (1):
- NOTCH2NLC (notch 2 N-terminal like C): essential tremor 6 (OMIM:618866, 0/1)

Further genes annotated to more specific terms (5):
FA2H, DARS2, COA8, PLP1, SOX10
